Set: Idiopathic Inflammatory Myopathies
Species: Homo sapiens
Database: Harmonizome dataset DisGeNET Gene-Disease Associations
Link: https://www.disgenet.org/browser/0/1/0/C0751356
Set type: disease
Association: gene-disease associations curated from genetic association studies
Measurement: genetic association by data aggregation from genome-wide association and other genetic association studies

Genes (100):
NFKBIL1, IL1A, SAE1, RO60, TNFAIP3, F13A1, TERT, ANP32B, FHL1, F13B, SMUG1, VDR, PTGS1, HMGCR, CCR2, TLR3, HLA-B, FOXP3, TNFSF13, IRF5, CD207, TNNI3, HLA-C, DEFB103A, IFNG,
CCL2, PTPN22, HLA-A, TARS2, HLA-DQB1, MYD88, TNF, CD80, DEFB103B, ALOX5, CKLF, TGM1, MORC3, TLR7, HARS2, TRIM21, WT1, TNFSF13B, ETS1, RNPC3, PUF60, S100A11, TARS3, PTGS2, AARS1,
CHD4, CD86, FAM167A, IL1RN, TPO, PLCL1, CA14, CXCL10, ADIPOQ, WDR11, BLK, FCGR3A, ACTN3, IL4, RBM45, HLA-DRB1, HARS1, EXOSC10, ELANE, IL23A, S100A4, CD40LG, CXCL12, EIF3A, CYCS,
TARS1, HLA-DPB1, LEP, TGM2, TLR8, ERBB3, IL17A, CHD3, CXCR4, MIP, ACR, FSCN1, STAT4, MRC1, IL1B, TLR9, IL6, CRP, EXT1, SUMO1, IFIH1, NR3C1, NHS, HLA-DQA1, TRIM33
